# Post-Traumatic Hydrocephalus

Organism: Homo sapiens
Source: DisGeNET, curated associations
Class: Disease or Syndrome

Associated genes (7):
- CCND2 (cyclin D2): score 0.30; CTD; 1 papers
- THAS (thoracoabdominal syndrome): score 0.30; CTD; 1 papers
- SIN3A (SIN3 transcription regulator family member A): score 0.30; CTD; 1 papers
- HYDIN (HYDIN axonemal central pair apparatus protein): score 0.30; CTD; 2 papers
- IFT122 (intraflagellar transport 122): score 0.30; CTD; 1 papers
- CCDC88C (coiled-coil and HOOK domain protein 88C): score 0.30; CTD; 0 papers
- CRPPA (CDP-L-ribitol pyrophosphorylase A): score 0.30; CTD; 1 papers

UMLS: C0477432
